Organism: Homo sapiens
Source: KEA3, prePPI library
Content: binding partners predicted by PrePPI

Interacting proteins (25):
APP, BTK, PI4K2A, PI4KA, PI4KB, PIK3C2A, PIK3C3, PIK3CA, PIK3CB, PIK3CG, PIK3R1, PIKFYVE, PIP4K2A, PIP4K2B, PIP4K2C, PIP5K1A, PIP5K1C, PIP5KL1, PIPSL, PLCG2, PRKCB, PTEN, SIRT1, SPOP, YWHAB

Kinase: PIP5K1B (phosphatidylinositol-4-phosphate 5-kinase type 1 beta)
